microRNA set: NONMMUG027034
Species: Mus musculus
Database: miEAA, NPInter mature

microRNAs (2):
mmu-miR-1193-3p, mmu-miR-493-3p
